GO term: mitotic telomere tethering at nuclear periphery
Species: Candida dubliniensis CD36
Database: Gene Ontology annotations
Description: The process in which a telomere is maintained in a specific location at the nuclear periphery, as part of a mitotic cell cycle.
Identifier: GO:0044820
Parent terms: is a telomere tethering at nuclear periphery; part of mitotic telomere clustering and tethering at nuclear periphery
Aspect: biological process
Evidence codes: IEA electronic annotation

Genes annotated directly (1):
- MCD1 (kleisin alpha): acts upstream of or within, IEA
